Organism: Caenorhabditis elegans
Source: WormEnrichr library Coexpression Predicted GO Molecular Function 2018
Set type: genes predicted for the term from their co-expression with genes already linked to it

Genes (47):
zfp-1, goa-1, mig-10, cfz-2, ags-3, hsf-1, cdl-1, sup-26, fox-1, mec-8, lsy-22, ebax-1, epc-1, wnk-1, pkn-1, vab-1, pbrm-1, cam-1, mbk-2, syd-2, rbr-2, cbp-1, chd-3, grdn-1, Y52B11A.4,
epg-7, dsh-1, htz-1, eya-1, inx-3, dpy-27, lhpp-1, sam-10, daf-19, nsy-1, egl-27, sor-1, let-19, ceh-44, jmjd-2, let-526, efn-4, alr-1, alg-2, ldb-1, hmg-1.2, rgs-1

Gene set: protein tyrosine phosphatase activity (GO:0004725)
